# neuroblast fate determination

Organism: Rattus norvegicus
Source: Gene Ontology annotations
Aspect: biological process
Evidence codes: ISO sequence orthology

The cell fate determination process in which a cell becomes capable of differentiating autonomously into a neuroblast cell regardless of its environment; upon determination, the cell fate cannot be reversed. An example of this process is found in Mus musculus.

Genes annotated directly (1):
- Ascl1 (achaete-scute family bHLH transcription factor 1): acts upstream of or within, ISO

Identifier: GO:0007400
Synonyms: neuroblast cell fate determination; neuroblast identity determination
Parent terms: is a cell fate determination; part of neuroblast fate commitment
